Organism: Homo sapiens
Source: miEAA, NPInter mature

microRNAs (18):
hsa-miR-215-5p, hsa-miR-1299, hsa-miR-1290, hsa-miR-23b-3p, hsa-miR-23a-3p, hsa-miR-1178-3p, hsa-miR-34b-3p, hsa-miR-875-3p, hsa-miR-578, hsa-miR-3153, hsa-miR-136-3p, hsa-miR-3133, hsa-miR-590-3p, hsa-miR-655-3p, hsa-miR-3148, hsa-miR-192-3p, hsa-miR-130a-3p, hsa-miR-183-3p

microRNA set: CR1
